Organism: Homo sapiens
Source: Enrichr library Genome Browser PWMs
Set type: genes with a predicted binding motif of a transcription factor near the promoter
Resource: http://hgdownload.cse.ucsc.edu/goldenPath/hg18/database/

Genes (273):
ABCG4, ABI3BP, ADAMTSL1, ADAMTSL3, ADCY5, ADRA2C, AHNAK, AMBN, ASB7, ATL2, ATP5MC1, BCL11A, BEND6, BLMH, BMF, BMP2, BOC, BRD2, C1S, C22orf31, C7orf33, CA10, CADM2, CALCR, CALM1,
CAMTA2, CASKIN2, CCDC71, CDC27, CDK19, CDK4, CDKN1A, CELF4, CHD4, CHRM1, CITED2, CNKSR2, CNTFR, CORO6, CPLX1, CREM, CRK, CRLF1, CSDC2, DCTN1, DENND2D, DEPDC4, DHRS11, DIABLO, DLD,
DLX1, DUSP14, DYRK1A, EDA, EEF1A1, EFEMP2, EFNA3, EIF1, EIF4E, EIF5A, ENHO, ENTPD2, EPB41L3, EPHA7, EPHB2, ETV5, EXOC6, F11R, FARP1, FBRS, FEZF2, FGF11, FKBP2, FLNC, FOXF2,
FOXO4, FXR2, G3BP2, GEMIN7, GFAP, GIT1, GLB1L, GNAI2, GNAO1, GNB2, GPR162, GRK5, GRM3, GSE1, GSX1, HAPSTR1, HAUS3, HES1, HEXIM2, HIF1A, HMGN2, HOXB5, HOXB8, HOXB9, HOXC4,
HOXC6, HPN, HR, HRK, ID3, IGF2BP1, IGFBP5, IL20RB, IL2RG, INHA, ITGA5, ITGB4, JAKMIP2, JARID2, JPH4, JUND, JUP, KCNAB3, KCNB2, KCND1, KCNH7, KCNH8, KCNK10, KCNN4, KDM2A,
KLF13, KLHL35, KLK13, KREMEN2, LAD1, LBX1, LDB1, LGI1, LGI4, LHX4, LHX9, LIMD2, LIMK2, LIN7B, LINS1, LMO3, LOC126147, LOC148872, LOC253012, LOC338692, LOC56901, LOC92162, LOC92799, LRP1, LTB4R,
LTBR, MAGEL2, MAPT, MEA1, MEIS1, MICALL1, MID2, MIP, MNT, MORF4L2, MPC2, MRPL14, MSL3, MTSS1, MYCL, MYO1C, NECTIN4, NHERF1, NINJ2, NIPAL3, NLN, NRG1, NTN3, OSM, OSTC,
OTUB1, OTX1, OTX2, PABPN1, PACAP, PATZ1, PCBP4, PCDH17, PCF11, PHF12, PHLDB1, PI15, PIP4K2B, PLA2G6, PLS3, PLTP, PMP22, PORCN, PPP1R1B, PRDM16, PRKAG1, PRR7, PTCH1, PTGDS, PTGR3,
PTPRJ, RAB30, RAD23B, RAP1GAP2, RARB, RARG, RBMS3, RCOR2, REEP1, RGMA, RGS14, RGS6, RTKN, RTN2, SDC1, SEMA3B, SEMA4C, SEPTIN7, SERPINE1, SGTB, SH3GLB2, SHH, SIX4, SKIDA1, SLC12A5,
SLC25A13, SLC25A23, SLC6A9, SMYD5, SORBS1, SOX15, SP4, SPAG17, SPAG9, SPEG, SPRY2, SPRY4, SRSF5, STAG2, STK16, STMN4, SULF1, SZT2, TAGLN, TAO1, TAOK1, TBL1X, TFAP2A, TIAL1, TMEM35A,
TMEM8B, TONSL, TP53I11, TRIM33, TRIR, TRPV3, TSPAN33, TUG1, TUSC3, UBE2R2, USP25, UTP18, WNT3, XPO1, YARS1, YTHDF2, YWHAE, ZCCHC14, ZFX, ZHX2, ZNF296, ZNF384, ZNF532

Gene set: V$CACCCBINDINGFACTOR Q6
